GO term: NAD+ nucleosidase activity
Species: Pseudomonas aeruginosa PAO1
Database: Gene Ontology annotations
Description: Catalysis of the reaction: NAD+ + H2O = ADP-D-ribose + nicotinamide + H+.
Identifier: GO:0003953
Synonyms: beta-NAD(+) glycohydrolase activity; diphosphopyridine nucleosidase activity; DPNase activity; NAD glycohydrolase activity; NAD nucleosidase activity; NAD(+) glycohydrolase activity
Parent terms: is a hydrolase activity, hydrolyzing N-glycosyl compounds
Aspect: molecular function
Evidence codes: IEA electronic annotation

Genes annotated directly (1):
- PA0093 (hypothetical protein): enables, IEA
